BORTEZOMIB
Homo sapiens, Harmonizome dataset DGIdb Drug Targets 2026

Link: https://dgidb.org/results?searchType=drug&searchTerms=BORTEZOMIB
Set type: drug
Association: protein-drug associations by data aggregation and curation
Measurement: association by data aggregation

Genes (79):
- PKNOX1 (PBX/knotted 1 homeobox 1)
- PMAIP1 (phorbol-12-myristate-13-acetate-induced protein 1)
- PSMD2 (proteasome 26S subunit ubiquitin receptor, non-ATPase 2)
- PSMD1 (proteasome 26S subunit, non-ATPase 1)
- PSMD12 (proteasome 26S subunit, non-ATPase 12)
- PRSS2 (serine protease 2)
- PSMD8 (proteasome 26S subunit, non-ATPase 8)
- PSMC1 (proteasome 26S subunit, ATPase 1)
- PSMD13 (proteasome 26S subunit, non-ATPase 13)
- PSMD11 (proteasome 26S subunit, non-ATPase 11)
- PSMC3 (proteasome 26S subunit, ATPase 3)
- PSMC4 (proteasome 26S subunit, ATPase 4)
- PSMD3 (proteasome 26S subunit, non-ATPase 3)
- PSMC5 (proteasome 26S subunit, ATPase 5)
- PSMC6 (proteasome 26S subunit, ATPase 6)
- PSMD6 (proteasome 26S subunit, non-ATPase 6)
- PSMC2 (proteasome 26S subunit, ATPase 2)
- PSMA3 (proteasome 20S subunit alpha 3)
- PSMD7 (proteasome 26S subunit, non-ATPase 7)
- PSMA6 (proteasome 20S subunit alpha 6)
- PSMB10 (proteasome 20S subunit beta 10)
- PSMB6 (proteasome 20S subunit beta 6)
- PSMB4 (proteasome 20S subunit beta 4)
- PSMB3 (proteasome 20S subunit beta 3)
- PSMA2 (proteasome 20S subunit alpha 2)
- PSMB7 (proteasome 20S subunit beta 7)
- PSMA8 (proteasome 20S subunit alpha 8)
- PSMA5 (proteasome 20S subunit alpha 5)
- PSMA7 (proteasome 20S subunit alpha 7)
- PSMA1 (proteasome 20S subunit alpha 1)
- PSMB1 (proteasome 20S subunit beta 1)
- PSMD4 (proteasome 26S subunit ubiquitin receptor, non-ATPase 4)
- PSMA4 (proteasome 20S subunit alpha 4)
- SEM1 (SEM1 26S proteasome subunit)
- PSMD9 (proteasome 26S subunit, non-ATPase 9)
- PSMB5 (proteasome 20S subunit beta 5)
- PSMF1 (proteasome inhibitor subunit 1)
- PSMB2 (proteasome 20S subunit beta 2)
- PSMB9 (proteasome 20S subunit beta 9)
- ADRM1 (ADRM1 26S proteasome ubiquitin receptor)
- PSME4 (proteasome activator subunit 4)
- PSME2 (proteasome activator subunit 2)
- PSMD5 (proteasome 26S subunit, non-ATPase 5)
- GATA2 (GATA binding protein 2)
- PRSS3 (serine protease 3)
- PSMC3IP (PSMC3 interacting protein)
- PSME1 (proteasome activator subunit 1)
- PSME3 (proteasome activator subunit 3)
- PSMD10 (proteasome 26S subunit, non-ATPase 10)
- PSMB11 (proteasome subunit beta 11)
- CAPN1 (calpain 1)
- PSMB8 (proteasome 20S subunit beta 8)
- CBS (cystathionine beta-synthase)
- BCL2L2 (BCL2 like 2)
- PRSS1 (serine protease 1)
- PSMD14 (proteasome 26S subunit, non-ATPase 14)
- F12 (coagulation factor XII)
- CTSB (cathepsin B)
- HSPB2 (heat shock protein family B (small) member 2)
- PRB2 (proline rich protein BstNI subfamily 2)
- CTSL (cathepsin L)
- PLAT (plasminogen activator, tissue type)
- FGFR3 (fibroblast growth factor receptor 3)
- E2F1 (E2F transcription factor 1)
- CCND1 (cyclin D1)
- XIAP (X-linked inhibitor of apoptosis)
- DDIT3 (DNA damage inducible transcript 3)
- HSPA4 (heat shock protein family A (Hsp70) member 4)
- PLG (plasminogen)
- F2 (coagulation factor II, thrombin)
- BDNF (brain derived neurotrophic factor)
- BCL2 (BCL2 apoptosis regulator)
- PIK3CG (phosphatidylinositol-4,5-bisphosphate 3-kinase catalytic subunit gamma)
- NFKB1 (nuclear factor kappa B subunit 1)
- PIK3CA (phosphatidylinositol-4,5-bisphosphate 3-kinase catalytic subunit alpha)
- FLT3 (fms related receptor tyrosine kinase 3)
- TP53 (tumor protein p53)
- NFE2L2 (NFE2 like bZIP transcription factor 2)
- AR (androgen receptor)
